GO Biological Process Annotations
Organism: Homo sapiens
Source: Harmonizome
curated annotations of genes with biological processes

negative regulation of corticotropin-releasing hormone receptor activity: CRHBP
  Any process that stops, prevents or reduces the frequency, rate or extent of corticotropin-releasing hormone receptor activity. (Gene Ontology, GO_1900011)
proteasome core complex assembly: PSMG1
  The aggregation, arrangement and bonding together of a mature, active 20S proteasome core particle complex that does not contain any regulatory particles. (Gene Ontology, GO_0080129)
negative regulation of production of sirna involved in rna interference: TERT
  Any process that stops, prevents or reduces the frequency, rate or extent of production of siRNA involved in RNA interference. (Gene Ontology, GO_1903704)
positive regulation of low-density lipoprotein particle receptor catabolic process: APOE, PCSK9
  Any process that activates or increases the frequency, rate or extent of the chemical reactions and pathways resulting in the breakdown of low-density lipoprotein particle receptors. (Gene Ontology, GO_0032805)
cell surface pattern recognition receptor signaling pathway: FCN1, FFAR2, TLR2
  Any series of molecular signals generated as a consequence of a cell surface pattern recognition receptor (PRR) binding to one of its physiological ligands. PRRs bind pathogen-associated molecular pattern (PAMPs), structures conserved among microbial species, or damage-associated molecular pattern (DAMPs), endogenous molecules released from damaged cells. (Gene Ontology, GO_0002752)
positive regulation of peptidyl-tyrosine autophosphorylation: ACE, GREM1, VEGFA
  Any process that activates or increases the frequency, rate or extent of peptidyl-tyrosine autophosphorylation. (Gene Ontology, GO_1900086)
negative regulation of neurotrophin trk receptor signaling pathway: AGT, AGTR2, SPRY1, SPRY2
  Any process that stops, prevents, or reduces the frequency, rate or extent of the neurotrophin TRK receptor signaling pathway. (Gene Ontology, GO_0051387)
activation of cysteine-type endopeptidase activity involved in apoptotic signaling pathway: BAX, JAK2, SMAD3
  Any process that initiates the activity of an inactive cysteine-type endopeptidase involved in the apoptotic signaling pathway. (Gene Ontology, GO_0097296)
regulation of myosin ii filament organization: ACTR3, DAPK3
  Any process that modulates the frequency, rate or extent of the assembly, arrangement of constituent parts, or disassembly of a bipolar filament composed of myosin II molecules. (Gene Ontology, GO_0043519)
negative regulation of plasma lipoprotein particle oxidation: APOM, PON1
  Any process that stops, prevents, or reduces the frequency, rate or extent of lipoprotein particle oxidation, occurring in the blood plasma. (Gene Ontology, GO_0034445)
positive regulation of necrotic cell death: HEBP2, MT3, RIPK1, RIPK3, TSPO
  Any process that increases the rate, frequency or extent of necrotic cell death. Necrotic cell death is a cell death process that is morphologically characterized by a gain in cell volume (oncosis), swelling of organelles, plasma membrane rupture and subsequent loss of intracellular contents. (Gene Ontology, GO_0010940)
negative regulation of macrophage inflammatory protein 1 alpha production: MEFV
  Any process that stops, prevents, or reduces the frequency, rate, or extent of production of macrophage inflammatory protein 1 alpha. (Gene Ontology, GO_0071641)
regulation of transforming growth factor-beta secretion: LILRB1
  Any process that modulates the frequency, rate or extent of transforming growth factor-beta secretion. (Gene Ontology, GO_2001201)
negative regulation of establishment of blood-brain barrier: TTPA
  Any process that decreases the rate, frequency or extent of the establishment of the blood-brain barrier, a selectively permeable structural and functional barrier that exists between the capillaries and the brain. (Gene Ontology, GO_0090212)
regulation of multivesicular body size: RAB11A, SNF8
  Any process that modulates the volume of a multivesicular body, a type of late endosome in which regions of the limiting endosomal membrane invaginate to form internal vesicles. (Gene Ontology, GO_0010796)
regulation of tyrosine phosphorylation of stat4 protein: IL12A, IL12B, IL23A, IL23R
  Any process that modulates the frequency, rate or extent of introducing a phosphate group to a tyrosine residue of a Stat4 protein. (Gene Ontology, GO_0042519)
response to intra-s dna damage checkpoint signaling: EME1, FBH1, MUS81, SLX4
  A process that acts directly to delay or stop progression through the cell cycle in response to signals generated as a result of intra-S DNA damage checkpoint signaling; contributes to an intra-S DNA damage checkpoint. (Gene Ontology, GO_0072429)
regulation of secondary metabolic process: CDH3, PGAM1, RAPGEF2, SLC24A5, TYRP1, ZEB2
  Any process that modulates the frequency, rate or extent of secondary metabolism, the chemical reactions and pathways involving compounds that are not necessarily required for growth and maintenance of cells, and are often unique to a taxon. (Gene Ontology, GO_0043455)
positive regulation of protein localization to early endosome: SORL1
  Any process that activates or increases the frequency, rate or extent of protein localization to early endosome. (Gene Ontology, GO_1902966)
regulation of cardiac muscle hypertrophy in response to stress: ATP2B4, BMP10, PPP3CA, TRPC3
  Any process that modulates the frequency, rate or extent of cardiac muscle hypertrophy in response to stress. (Gene Ontology, GO_1903242)
negative regulation of cerebellar granule cell precursor proliferation: CEND1, SLC6A4
  The process that stops, prevents or reduces the rate or extent of granule cell precursor proliferation. (Gene Ontology, GO_0021941)
regulation of lymphotoxin a production: CD86
  Any process that modulates the frequency, rate, or extent of lymphotoxin A production. (Gene Ontology, GO_0032681)
regulatory t cell differentiation: CD28, FUT7, NCOR1, TGFB1
  The process in which a relatively unspecialized T cell acquires specialized features of a regulatory T cell. Regulatory T cells control or suppress immune responses through a variety of mechanisms and subsets include the CD4+CD25+ cell type as well as certain CD8+ cell types. (Gene Ontology, GO_0045066)
positive regulation of antimicrobial humoral response: ACOD1, NOD2
  Any process that activates or increases the frequency, rate, or extent of an antimicrobial humoral response. (Gene Ontology, GO_0002760)
positive regulation of mast cell cytokine production: BCL10, FCER1G
  Any process that activates or increases the frequency, rate, or extent of mast cell cytokine production. (Gene Ontology, GO_0032765)
protein import into peroxisome matrix, translocation: PEX14, PEX6
  The process in which proteins are moved across the peroxisomal membrane into the matrix. It is likely that the peroxisome targeting sequence receptor remains associated with cargo proteins during translocation. (Gene Ontology, GO_0016561)
regulation of cardiac vascular smooth muscle cell differentiation: HEY2, MYOCD
  Any process that modulates the frequency, rate or extent of cardiac vascular smooth muscle cell differentiation. (Gene Ontology, GO_2000722)
positive regulation of secondary metabolite biosynthetic process: CDH3, TYRP1, ZEB2
  Any process that activates or increases the frequency, rate or extent of secondary metabolite biosynthetic process. (Gene Ontology, GO_1900378)
detection of hypoxic conditions in blood by chemoreceptor signaling: P2RX2
  The process in which information about a lack of oxygen are received and are converted to a molecular signal by chemoreceptors in the carotid bodies and the aortic bodies. (Gene Ontology, GO_0002007)
negative regulation of follicle-stimulating hormone secretion: INHA, INHBA, INHBB, UCN2
  Any process that stops, prevents, or reduces the frequency, rate or extent of the regulated release of follicle-stimulating hormone. (Gene Ontology, GO_0046882)
